# KEGG_MEDICUS_REFERENCE_TRANSPORT_OF_NATRIUM_KA_RECEPTOR

Organism: Homo sapiens
Source: MSigDB 2026.2.Hs, KEGG MEDICUS pathways

Pathway Definition from KEGG: Glutamate -> GRIK -> Na+. Transport of natrium, KA receptor. Pathway ID: N01882. Pathway type: Reference. Pathway class: nt06544 Neuroactive ligand signaling.

Members (5):
GRIK3 GRIK1 GRIK4 GRIK2 GRIK5

Exact source: N01882
